microRNA set: mitochondrial ATP transmembrane transport (GO:1990544)
Species: Homo sapiens
Database: miEAA, GO Annotations indirect mature

microRNAs (21):
- hsa-let-7b-5p
- hsa-miR-4793-5p
- hsa-miR-10b-5p
- hsa-miR-6792-3p
- hsa-miR-26a-5p
- hsa-miR-27b-3p
- hsa-miR-92b-3p
- hsa-miR-3198
- hsa-miR-335-5p
- hsa-miR-590-3p
- hsa-miR-7112-3p
- hsa-miR-4775
- hsa-miR-10a-5p
- hsa-miR-877-5p
- hsa-miR-331-3p
- hsa-miR-5196-3p
- hsa-miR-361-5p
- hsa-miR-106b-5p
- hsa-miR-4711-5p
- hsa-miR-636
- hsa-miR-4691-5p
